Organism: Mus musculus
Source: Rat Genome Database disease ontology annotations
Evidence codes: IAGP association of genotype and phenotype; ISO sequence orthology

Genes annotated directly (2):
- Pkp2 (plakophilin 2): ISO from ClinVar PMID:25351510
- Ttr (transthyretin): IAGP from MouseDO; ISO from OMIM; ISO from ClinVar PMID:10036587; 2 more

Disease: hereditary systemic amyloidosis 1
An amyloidosis that is characterized by a loss of sensation in the extremities, cardiomyopathy, nephropathy, vitreous opacities, and CNS amyloidosis resulting from abnormal deposits of amyloid protein in the body's organs and tissues and has material basis in autosomal dominant inheritance of mutations in the TTR gene.
Identifier: DOID:0050638
Synonyms: amyloidogenic transthyretin amyloidosis; ATTR amyloidosis; ATTRm amyloidosis; Corino de Andrade's disease; familial transthyretin amyloidosis; familial transthyretin cardiac amyloidosis
Parent terms: is a autosomal dominant disease; is a heart disease; is a Familial Amyloid Polyneuropathies
